Organism: Candidozyma auris
Source: Gene Ontology annotations
Aspect: biological process
Evidence codes: IEA electronic annotation

Genes annotated directly (1):
- B9J08_005412: acts upstream of or within, IEA

GO term: G1 to G0 transition
A cell cycle arrest process that results in arrest during G1 phase, whereupon the cell enters a specialized resting state known as G0 or quiescence.
Identifier: GO:0070314
Synonyms: establishment of cell quiescence; G1/G0 transition
Parent terms: is a cell cycle process
